# OV-17R

Organism: Homo sapiens
Source: Harmonizome dataset Sanger Dependency Map Cancer Cell Line Proteomics
Set type: cell line
Association: gene-cell line associations by differential expression of genes across cell lines
Measurement: protein expression by mass spectrometry

cell line derived from ovary (Catalogue of Somatic Mutations In Cancer)

Higher abundance (99):
ABLIM1, ACADL, AGRN, AIF1L, AK4, AKAP6, ANKHD1, ASB7, BCAM, BMP2K, CADM4, CCDC22, CCDC59, CD47, CEP250, COIL, COL16A1, COL4A1, COL4A2, DARS2, DDX50, DHCR24, DHCR7, DNAJC11, DNAJC19,
DRC11, DYNLL1P7, ECHS1, ECI1, ENGASE, EVPL, EXOC1, FASTKD4, FKBP15, FKBP8, FN3KRP, FZD7, GIT2, GLS, GNAI1, GNB1, GPD2, GRPEL2, HACL2, HARS2, HP1BP3, ICAM1, IGFBP7, KLRG2, KRI1,
KRR1, LAMA5, LAMB2, LARS2, LYRM4, MECR, MED15, MED4, MEF2B, MGME1, MPPE1, MTR, MTX1, MYH10, MYH14, MYL6B, NDUFAF7, NFS1, NHERF2, NOL11, NPR3, PARP4, PBXIP1, PCCB, PDPR,
PMPCB, POGLUT1, PWP1, PYCR2, RBM22, RBM34, RPN1, SEC22B, SFI1, SLC25A3, SMPDL3B, SUPV3L1, TATDN1, TBC1D15, TCOF1, TFB2M, TGM3, TNPO2, TOP2B, TRMT2A, VARS1, VDAC2, WAPL, XXYLT1

Lower abundance (100):
ABCF1, ACACA, AIMP1, ANP32B, APEX1, BTF3, BUB3, CAPRIN1, CLASP1, CNBP, CNOT1, CPSF6, CSDE1, CUL2, DDX3X, DDX6, DIMT1, DIS3, EEF1A2, EEF1D, EIF2S1, EIF2S2, EIF2S3, EIF3H, FAM120A,
FAM3A, FKBP3, FOXK1, G3BP1, GLOD4, GPKOW, HMGB3, HSP90AA1, IPO4, ITSN1, KATNAL2, KHSRP, LARP1, LIMS1, LRRC20, LRRFIP1, LUC7L2, MCM2, MEPCE, MPG, MTHFD1, NCAPD2, NELFA, NLGN1, NSUN2,
PA2G4, PABPC1, PFDN5, PINX1, PNP, PPP2R1A, PRRC1, PSMB4, PSMC1, PSMC5, PSMC6, PSME3, PUF60, RBM3, RNF20, RPL19, RPL35, RPLP2, RPS10, RPS18, RPS19, RPS2, RPS20, RPS23, RPS3,
RPS3A, RPS6, RPS8, RPSA, RRM1, RTCB, SBDS, SCAF8, SCRN2, SERBP1, SRP54, TRAPPC8, TRBV7-6, TRIM25, TRIM4, UBA2, UFM1, USP10, VCP, WDR55, XPOT, XRN1, YBX1, YWHAZ, ZNF207

Link: https://cellmodelpassports.sanger.ac.uk/passports/SIDM00476
